Organism: Homo sapiens
Source: Harmonizome dataset GDSC Cell Line Gene Expression Profiles
Set type: cell line
Association: gene-cell line associations by differential expression of gene across cell lines
Measurement: gene expression by microarray

High expression (147):
DNAJB12, NOL3, WDR55, C1QL1, TMCC1, RABGEF1, CES2, RIC8A, ENPEP, CP, DEGS1, FLNC, MYOZ3, SYNPO, TGFA, EGLN3, ITIH5, MTCP1, RINT1, GAD1, GPER1, ZNF710, MOSPD1, FBXO28, LPCAT1,
P4HA2, RRAGA, GAL3ST1, CA12, CIB1, BICD1, NINJ1, JUN, RHBDF2, DNAH17, GPR107, PAM, PCSK6, HOXA11, CDR2, TOR1B, GORASP2, MTFR1, SEC24A, MUM1, NVL, MINAR1, PFKP, ADGRE5, ADCK2,
FBXO38, KCNMA1, PDLIM3, NDRG1, ABCC4, MLXIP, CTSZ, SLC4A4, SLC16A4, SLC30A1, FAM13A, RAB20, TVP23B, SMPDL3A, HPCAL1, CRCP, HSD17B3, KIF3C, ACBD3, GNA12, YIPF2, APOL1, BLVRA, ADCY9, MOAP1,
MAF, SCD, SLC67A1-AS, PELO, PLIN3, ZNF281, PLIN2, LRRC8E, TMEM70, SFXN3, BLVRB, VAMP4, SP3, STEAP3, KDELR3, SLC22A3, TAGLN2, DNASE1L1, CHPF2, AKR1B10, MBOAT7, SGCE, P3H2, INSL3, NPEPL1,
TP53BP1, SUN1, PGRMC2, LOC642236, PDLIM2, FSTL3, PROCR, TBL2, QSOX1, CD151, TBXA2R, MBD5, CHST3, DONSON, OPN3, TLR3, SHARPIN, FER1L4, ZMYM6, COPZ2, PXDN, DYNC2I1, MUC3B, TUBG2, POFUT2,
EHBP1, SAR1A, TSC22D2, KANK1, C8G, MRPS6, PAPSS2, TRAM1, P4HA1, RIPOR1, CTSA, PDGFRL, KIFBP, SLC31A1, GOLGA3, CCPG1, CTSO, GGT1, SLC4A1AP, NEDD4, PCSK5, TUT7

Low expression (284):
RRP9 CLPB DCAF11 CLCN6 HMGN2 GMEB1 PATZ1 TTLL5 POLR2F XRCC6 HNRNPA2B1 NDUFV1 SLC41A3 SARS2 LYRM4 PTGER3 SFPQ MAN1A2 AMD1 PAFAH1B2 ACIN1 BRMS1 MTA2 KCNIP2 ASS1
TMX1 GTPBP8 TMT1A EWSR1 HP H3C8 CFAP74 GCDH KLF3 RBM19 RBBP4 VRK1 CLCA4 ZNF614 ENOX2 INHBC THYN1 PTMA IGFBP4 RNGTT AKAP8L DAO ACAD8 GAN SPTBN2
SDAD1 ZNF146 TRPM2 HGF SIX5 MED13L SLCO1A2 ZNF688 CD86 YBX1 LIME1 GSTT1 EIF3I SUPT16H UBTF AK2 ERH KDR KLRD1 TIMM8B CSN3 BANF1 COX8A CLEC1B MFN2
UGT2A1 MPL IL1RAPL2 DUSP21 BUB3 MRPL11 VIP FRS2 CR1 HMBOX1 HAUS5 MDN1 SH3PXD2A PCDH17 NUP50 RXRB PCDHA3 SNRPD1 CINP DPF2 NELFCD LRRTM4 SSRP1 XRCC5 DDT
AREL1 PAICS SNRNP40 GLRX5 NUCLEOLIN THAP12 RAB11FIP3 RIN3 IDH3B RYR1 TOP1 MARK3 ADCYAP1R1 MED6 SCD5 FASTKD5 PPP6R3 H3C4 NPY5R PIK3R3 PSMF1 GJB3 AKT2 PRMT5 TOP3B
FRAT2 NASP NCAPH CORT SLC25A5 ZDHHC3 COLEC10 RNF123 KIAA0586 ATP5MG ZNF589 PPP5C PPP1CA SRSF3 KCNJ15 CRADD RUVBL1 CHD8 CHD4 FBXO46 PDS5B GPR162 RAD51B AKR7A2 CALCRL
SGSM2 PURG SETD1A DRD2 RGS6 FAM135A AGO1 CCN4 EIF4A3 PTPRO RLN1 CHL1 PANK3 HDAC11 AGTPBP1 MDM4 MPZL2 LRPPRC GCG DPP3 MRPS18A SIPA1L1 ISL1 RPE NDUFA9
HNRNPC NUP93 TOMM34 COL2A1 GTF2A1 KHDRBS1 TRMU ART1 HSP90AA1 ZNF154 NCAPD3 CSTF1 YTHDC1 POU3F4 MCCC1 RAD54L2 SF3B2 PRMT1 HMGB3 DDB1 RGR H4C6 ANOS1 PRPF3 TFF2
TCF20 XCR1 ME3 TMX2 MTG1 DHX30 RBX1 HNRNPM ATXN3 MEF2B ZBED4 RECQL5 RNF34 AIP RBM5 TGIF2 COA4 RBM23 PLAGL2 JARID2 MS4A6A SNRPF RCN3 OCLM FMO3
ALOX12P2 PRLH SMARCB1 RPIA METTL3 KAT5 ADSL PCNX1 EIF4G3 MED18 SARM1 PCM1 SSTR5 FGL2 TRA2B DNAJC11 RAF1 ZIC3 IL25 PPAN CCL19 EIF4E PCCB NOVA2 NUDT15
CD200 GAS2 IFT70A RFC3 MBNL3 FGF7 SNRNP200 CACNA1D AIF1 MDK CTRL DNAJC8 KLHL28 KLK6 DDOST SGCD SLAMF1 SEMG1 CSTF2 H2AC17 TM7SF2 CHKA SLC28A1 UQCR10 SNU13
TIMM10 IVD TADA3 ZNF702P RPRD1A CHRDL1 FBP2 CEP57 SNRPD3

Gene list: A498
